# negative regulation of phagocytosis

Organism: Gallus gallus
Source: Gene Ontology annotations
Aspect: biological process
Evidence codes: IEA electronic annotation

Any process that stops, prevents, or reduces the frequency, rate or extent of phagocytosis.

Genes annotated directly: involved in, IEA (4):
- ADIPOQ (adiponectin, C1Q and collagen domain containing)
- PLSCR1 (phospholipid scramblase 1)
- RACK1 (receptor for activated C kinase 1)
- SYT11 (synaptotagmin 11)

Identifier: GO:0050765
Synonyms: down regulation of phagocytosis; down-regulation of phagocytosis; downregulation of phagocytosis
Parent terms: is a negative regulation of endocytosis; is a regulation of phagocytosis
Regulates: negatively regulates phagocytosis
